# Zur iModulon

Organism: Bacillus subtilis 168
Source: iModulonDB, dataset modulome
Method: independent component analysis of an RNA expression compendium
Expression variance explained: 0.60%

Member genes:
- znuA (BSU_02850): [SW|ABC transporter] for zinc (binding protein) [Inorganic ion transport and metabolism]
- znuC (BSU_02860): [SW|ABC transporter] for zinc (ATP-binding protein) [Inorganic ion transport and metabolism]
- znuB (BSU_02870): [SW|ABC transporter] for zinc (permease) [Inorganic ion transport and metabolism]
- folEB (BSU_03340): zinc-independent GTP cyclohydrolase IB [Function unknown]
- yciB (BSU_03350): putative L,D-transpeptidase
- yczL (BSU_03359): unknown
- zagA (BSU_03360): ZTP activated GTPase A [Function unknown]
- BSU_03385: hypothetical protein
- ydzQ (BSU_05409): unknown
- rpsNB (BSU_08880): alternative ribosomal protein S14* [Translation, ribosomal structure and biogenesis]
- rpmGCc (BSU_23836): ribosomal protein L33* pseudogene [Translation, ribosomal structure and biogenesis]
- rpmGCn (BSU_23837): ribosomal protein L33C pseudogene
- BSU_26827: hypothetical protein
- zinT (BSU_26830): zinc uptake [Function unknown]
- rpmEB (BSU_30700): accessory ribosomal protein [Translation, ribosomal structure and biogenesis]

Regulator: Zur
Category: Homeostasis
Overlap with the known regulon: precision 80%, recall 100%
